PD004763
Homo sapiens, Probes & Drugs

Targets (12):
- CA1 (carbonic anhydrase 1): biochemical pActivity 7.29
- CA12 (carbonic anhydrase 12): biochemical pActivity 7.75
- CA13 (carbonic anhydrase 13): biochemical pActivity 5.31
- CA14 (carbonic anhydrase 14): biochemical pActivity 6.37
- CA2 (carbonic anhydrase 2): biochemical pActivity 7.14
- CA3 (carbonic anhydrase 3): biochemical pActivity 4.46
- CA4 (carbonic anhydrase 4): biochemical pActivity 7.31
- CA5A (carbonic anhydrase 5A): biochemical pActivity 7.14
- CA5B (carbonic anhydrase 5B): biochemical pActivity 7.39
- CA6 (carbonic anhydrase 6): biochemical pActivity 7.6
- CA7 (carbonic anhydrase 7): biochemical pActivity 7.13
- CA9 (carbonic anhydrase 9): biochemical pActivity 8.19
